microRNA set: paraferritin complex (GO:0070826)
Species: Homo sapiens
Database: miEAA, GO Annotations indirect mature

microRNAs (100):
hsa-miR-374b-5p, hsa-miR-218-5p, hsa-miR-30c-1-3p, hsa-miR-4458, hsa-miR-4478, hsa-let-7d-5p, hsa-miR-6849-3p, hsa-miR-3689c, hsa-miR-122-5p, hsa-miR-887-5p, hsa-miR-6884-5p, hsa-miR-6831-5p, hsa-miR-98-5p, hsa-miR-3929, hsa-miR-6500-3p, hsa-miR-6860, hsa-miR-10a-5p, hsa-miR-3187-5p, hsa-miR-3926, hsa-miR-4500, hsa-miR-6785-5p, hsa-miR-6512-3p, hsa-miR-612, hsa-miR-4696, hsa-miR-4793-3p,
hsa-miR-3190-5p, hsa-miR-5694, hsa-miR-4736, hsa-miR-203b-3p, hsa-miR-661, hsa-miR-423-3p, hsa-miR-3667-5p, hsa-miR-149-3p, hsa-let-7b-5p, hsa-miR-6883-5p, hsa-miR-6771-3p, hsa-miR-30b-3p, hsa-miR-548s, hsa-miR-7703, hsa-miR-451b, hsa-miR-484, hsa-let-7a-5p, hsa-let-7f-5p, hsa-miR-5189-5p, hsa-let-7g-5p, hsa-miR-5699-3p, hsa-miR-4728-5p, hsa-miR-7106-5p, hsa-miR-6720-5p, hsa-miR-6889-5p,
hsa-miR-4421, hsa-miR-6808-5p, hsa-miR-1285-3p, hsa-miR-4451, hsa-miR-200c-5p, hsa-miR-3122, hsa-miR-6513-5p, hsa-miR-6825-5p, hsa-miR-16-5p, hsa-miR-3689a-3p, hsa-miR-196a-3p, hsa-miR-6788-5p, hsa-miR-1273h-5p, hsa-miR-4725-5p, hsa-miR-6777-5p, hsa-miR-10b-5p, hsa-miR-3614-5p, hsa-miR-24-3p, hsa-miR-1827, hsa-miR-101-3p, hsa-miR-582-5p, hsa-miR-550a-3p, hsa-miR-3927-3p, hsa-miR-508-5p, hsa-miR-766-3p,
hsa-miR-940, hsa-miR-339-5p, hsa-miR-450a-1-3p, hsa-miR-655-5p, hsa-miR-30c-2-3p, hsa-miR-155-5p, hsa-miR-4649-3p, hsa-miR-1537-3p, hsa-miR-665, hsa-miR-6501-3p, hsa-let-7i-5p, hsa-miR-485-5p, hsa-miR-6799-5p, hsa-miR-6893-5p, hsa-miR-548c-3p, hsa-miR-6780a-5p, hsa-miR-3913-5p, hsa-miR-383-5p, hsa-miR-6779-5p, hsa-miR-7160-5p, hsa-miR-4655-5p, hsa-let-7c-5p, hsa-miR-939-3p, hsa-miR-3689b-3p, hsa-let-7e-5p
